Organism: Homo sapiens
Source: MSigDB 2026.2.Hs, GO biological process

Members (9):
ABAT, CHRNA2, ELOVL4, NLGN2, NTSR1, PNOC, RIMS1, RIMS2, UNC13B

Gene set: GOBP_MODULATION_OF_INHIBITORY_POSTSYNAPTIC_POTENTIAL
modulation of inhibitory postsynaptic potential
Exact source: GO:0098828
